Organism: Homo sapiens
Source: Harmonizome dataset Pathway Commons Protein-Protein Interactions
Set type: interacting protein
Association: protein-protein associations from low-throughput or high-throughput protein-protein interaction data
Measurement: association by data aggregation

Genes (13):
B3GALT1, COPZ1, HNF1A, ONECUT1, SEC23B, UGDH, UGT1A10, UGT1A3, UGT1A4, UGT1A6, UGT1A7, UGT1A8, UGT1A9

Set: UGT1A1
UDP glucuronosyltransferase 1 family, polypeptide A1. This gene encodes a UDP-glucuronosyltransferase, an enzyme of the glucuronidation pathway that transforms small lipophilic molecules, such as steroids, bilirubin, hormones, and drugs, into water-soluble, excretable metabolites. This gene is part of a complex locus that encodes several UDP-glucuronosyltransferases. The locus includes thirteen unique alternate first exons followed by four common exons. Four of the alternate first exons are considered pseudogenes. Each of the remaining nine 5' exons may be spliced to the four common exons, resulting in nine proteins with different N-termini and identical C-termini. Each first exon encodes the substrate binding site, and is regulated by its own promoter. The preferred substrate of this enzyme is bilirubin, although it also has moderate activity with simple phenols, flavones, and C18 steroids. Mutations in this gene result in Crigler-Najjar syndromes types I and II and in Gilbert syndrome. [provided by RefSeq, Jul 2008] (NCBI Entrez Gene Database, 54658)
Link: http://www.ncbi.nlm.nih.gov/gene/54658
